IFH1 (Ifh1p)
Saccharomyces cerevisiae, TFLink, small-scale evidence

Targets (32):
- RPL11A (60S ribosomal protein uL5 RPL11A): array technology/partial DNA sequence identification by hybridization,chromatin immunoprecipitation array,chromatin immunoprecipitation assay,quantitative reverse transcription pcr [GTRD,Yeastract]; PMID 15692568, 17452446, 23704987, 20231876, 15616569, 27924024 and 5 more
- RAS2 (Ras family GTPase RAS2): array technology/partial DNA sequence identification by hybridization,chromatin immunoprecipitation array,northern blot [Yeastract]; PMID 15692568, 20231876, 16402205, 15616569, 24170807
- RPS11A (40S ribosomal protein uS17 RPS11A): chromatin immunoprecipitation array,chromatin immunoprecipitation assay,quantitative reverse transcription pcr [GTRD,Yeastract]; PMID 20231876, 27924024, 24170807, 19124666, 26385964, 27321754 and 1 more
- RPL2B (60S ribosomal protein uL2 RPL2B): chromatin immunoprecipitation array,chromatin immunoprecipitation assay,reverse transcription pcr [Yeastract]; PMID 20231876, 24170807, 19124666, 16612005, 15616568
- RPS25B (40S ribosomal protein eS25 RPS25B): array technology/partial DNA sequence identification by hybridization,chromatin immunoprecipitation array,chromatin immunoprecipitation assay,quantitative reverse transcription pcr [GTRD,Yeastract]; PMID 20231876, 15616569, 27924024, 24170807, 15616568, 26385964 and 2 more
- RPS16A (40S ribosomal protein uS9 RPS16A): array technology/partial DNA sequence identification by hybridization,chromatin immunoprecipitation array,chromatin immunoprecipitation assay,quantitative reverse transcription pcr [GTRD,Yeastract]; PMID 20231876, 15616569, 27924024, 24170807, 19124666, 26385964 and 2 more
- ASC1 (40S ribosomal protein RACK1 ASC1): array technology/partial DNA sequence identification by hybridization,chromatin immunoprecipitation array,northern blot [Yeastract]; PMID 16402205, 20231876, 15616569, 24170807
- RPL27B (60S ribosomal protein eL27 RPL27B): array technology/partial DNA sequence identification by hybridization,chromatin immunoprecipitation array,chromatin immunoprecipitation assay,reverse transcription pcr [Yeastract]; PMID 15692568, 20231876, 15616569, 24170807, 16612005, 15616568 and 1 more
- RPL28 (60S ribosomal protein uL15 RPL28): array technology/partial DNA sequence identification by hybridization,chromatin immunoprecipitation array,chromatin immunoprecipitation assay,quantitative reverse transcription pcr [GTRD,Yeastract]; PMID 15692568, 20231876, 15616569, 27924024, 24170807, 19124666 and 4 more
- RPS2 (40S ribosomal protein uS5 RPS2): array technology/partial DNA sequence identification by hybridization,chromatin immunoprecipitation array,chromatin immunoprecipitation assay,quantitative reverse transcription pcr [GTRD,Yeastract]; PMID 20231876, 15616569, 27924024, 24170807, 19124666, 15616568 and 3 more
- RPL39 (60S ribosomal protein eL39 RPL39): array technology/partial DNA sequence identification by hybridization,chromatin immunoprecipitation array,chromatin immunoprecipitation assay,quantitative reverse transcription pcr [Yeastract]; PMID 20231876, 15616569, 24170807, 19124666, 15616568, 26385964 and 2 more
- RPL9A (60S ribosomal protein uL6 RPL9A): array technology/partial DNA sequence identification by hybridization,chromatin immunoprecipitation array,chromatin immunoprecipitation assay,reverse transcription pcr [GTRD,Yeastract]; PMID 20231876, 15616569, 27924024, 24170807, 19124666, 15616568 and 2 more
- RPL4B (60S ribosomal protein uL4 RPL4B): array technology/partial DNA sequence identification by hybridization,chromatin immunoprecipitation array,chromatin immunoprecipitation assay,reverse transcription pcr [Yeastract]; PMID 20231876, 15616569, 24170807, 19124666, 16612005, 15616568 and 1 more
- RPL16B (60S ribosomal protein uL13 RPL16B): array technology/partial DNA sequence identification by hybridization,chromatin immunoprecipitation array,chromatin immunoprecipitation assay,reverse transcription pcr [GTRD,Yeastract]; PMID 20231876, 15616569, 27924024, 24170807, 19124666, 15616568 and 2 more
- RPL30 (60S ribosomal protein eL30 RPL30): array technology/partial DNA sequence identification by hybridization,chromatin immunoprecipitation array,chromatin immunoprecipitation assay,northern blot,quantitative reverse transcription pcr,reverse transcription pcr [Yeastract]; PMID 15692568, 17452446, 15620355, 20231876, 15616569, 27818142 and 6 more
- ASH1 (DNA-binding transcription repressor ASH1): reverse transcription pcr [Yeastract]; PMID 15616568, 24170807
- RPL33A (60S ribosomal protein eL33 RPL33A): array technology/partial DNA sequence identification by hybridization,chromatin immunoprecipitation array,chromatin immunoprecipitation assay,quantitative reverse transcription pcr [GTRD,Yeastract]; PMID 23704987, 20231876, 15616569, 27818142, 27924024, 24170807 and 5 more
- RPS11B (40S ribosomal protein uS17 RPS11B): array technology/partial DNA sequence identification by hybridization,chromatin immunoprecipitation array,chromatin immunoprecipitation assay,quantitative reverse transcription pcr,reverse transcription pcr [GTRD,Yeastract]; PMID 20231876, 15616569, 27924024, 24170807, 19124666, 15616568 and 3 more
- RPL2A (60S ribosomal protein uL2 RPL2A): array technology/partial DNA sequence identification by hybridization,chromatin immunoprecipitation array,chromatin immunoprecipitation assay,quantitative reverse transcription pcr [GTRD,Yeastract]; PMID 20231876, 15616569, 27924024, 24170807, 19124666, 15616568 and 3 more
- IFH1 (Ifh1p): array technology/partial DNA sequence identification by hybridization,quantitative reverse transcription pcr [Yeastract]; PMID 15692568, 24170807, 23891561
- RPL20B (60S ribosomal protein eL20 RPL20B): array technology/partial DNA sequence identification by hybridization,chromatin immunoprecipitation array,chromatin immunoprecipitation assay,reverse transcription pcr [GTRD,Yeastract]; PMID 20231876, 15616569, 27924024, 24170807, 19124666, 16612005 and 3 more
- RPL40A (ubiquitin-60S ribosomal protein eL40 RPL40A fusion protein): array technology/partial DNA sequence identification by hybridization,chromatin immunoprecipitation array,chromatin immunoprecipitation assay,reverse transcription pcr [GTRD,Yeastract]; PMID 20231876, 15616569, 27924024, 24170807, 19124666, 16612005 and 2 more
- RPL21B (60S ribosomal protein eL21 RPL21B): array technology/partial DNA sequence identification by hybridization,chromatin immunoprecipitation assay,reverse transcription pcr [GTRD,Yeastract]; PMID 15616569, 27924024, 24170807, 19124666, 15616568, 26385964 and 1 more
- RPS18A (40S ribosomal protein uS13 RPS18A): chromatin immunoprecipitation array,chromatin immunoprecipitation assay,quantitative reverse transcription pcr [GTRD,Yeastract]; PMID 20231876, 27924024, 24170807, 26385964, 27321754, 24035395
- RPS5 (40S ribosomal protein uS7 RPS5): array technology/partial DNA sequence identification by hybridization,chromatin immunoprecipitation array,chromatin immunoprecipitation assay,quantitative reverse transcription pcr [GTRD,Yeastract]; PMID 20231876, 15616569, 27924024, 24170807, 19124666, 15616568 and 4 more
- RPL4A (60S ribosomal protein uL4 RPL4A): array technology/partial DNA sequence identification by hybridization,chromatin immunoprecipitation array,chromatin immunoprecipitation assay,quantitative reverse transcription pcr [Yeastract]; PMID 20231876, 15616569, 24170807, 19124666, 15616568, 26385964 and 2 more
- RPL18B (60S ribosomal protein eL18 RPL18B): array technology/partial DNA sequence identification by hybridization,chromatin immunoprecipitation array,chromatin immunoprecipitation assay,reverse transcription pcr [Yeastract]; PMID 20231876, 15616569, 24170807, 16612005, 15616568, 26385964
- ENO2 (phosphopyruvate hydratase ENO2): reverse transcription pcr [Yeastract]; PMID 15616568, 24170807
- RPL37A (60S ribosomal protein eL37 RPL37A): array technology/partial DNA sequence identification by hybridization,chromatin immunoprecipitation array,chromatin immunoprecipitation assay,quantitative reverse transcription pcr [Yeastract]; PMID 23704987, 20231876, 15616569, 27818142, 24170807, 19124666 and 3 more
- RPS22A (40S ribosomal protein uS8 RPS22A): array technology/partial DNA sequence identification by hybridization,chromatin immunoprecipitation array,chromatin immunoprecipitation assay,quantitative reverse transcription pcr [Yeastract]; PMID 20231876, 15616569, 24170807, 19124666, 15616568, 27321754 and 1 more
- RPS31 (ubiquitin-40S ribosomal protein eS31 RPS31 fusion protein): array technology/partial DNA sequence identification by hybridization,chromatin immunoprecipitation array,chromatin immunoprecipitation assay,quantitative reverse transcription pcr [Yeastract]; PMID 20231876, 15616569, 24170807, 15616568, 26385964, 27321754
- HYP2 (translation elongation factor eIF-5A): reverse transcription pcr [Yeastract]; PMID 15616568, 24170807
